Organism: Drosophila melanogaster
Source: FlyEnrichr library GO Biological Process GeneRIF Predicted zscore
Set type: genes predicted for the term from their co-expression with genes already linked to it

Genes (28):
Ada3, Apc2, Bub3, Caf1-55, Cap-D2, Cbp80, Cdc6, Cep135, Chro, CtBP, egg, gammaTub23C, HDAC1, Hel25E, His2Av, hpo, MRG15, pea, pnut, Prp40, pzg, rump, Snr1, Su(var)205, Su(var)3-9,
Uba2, Utx, wls

Gene list: positive regulation of mitotic cell cycle (GO:0045931)
